Breda virus serotype 1: curated Gene Ontology annotations
Source: UniProt-GOA
Evidence codes: IDA direct assay; IMP mutant phenotype

carbohydrate binding (molecular function, GO:0030246)
- HE (Hemagglutinin-esterase): enables, IMP PMID:19721004

sialate O-acetylesterase activity (molecular function, GO:0001681)
- HE: enables, IDA PMID:19721004
